Organism: Homo sapiens
Source: DSigDB
Evidence: text mining of abstracts

Genes named with it (24):
- ACE (angiotensin I converting enzyme): PMID 19027970, 23921300, 23866835, 19732978, 21423028, 20102970
- ACE2 (angiotensin converting enzyme 2): PMID 20584672, 22943692, 22474255, 22508831, 24067190, 25046956
- ACKR5 (atypical chemokine receptor 5): PMID 21575596, 21575596, 20520612, 22100460, 24586699, 23107893
- AGT (angiotensinogen): PMID 20423855, 22504142, 23743807, 21384133, 20663195, 24821359
- AGTR1 (angiotensin II receptor type 1): PMID 20423855, 22103868, 24834011, 21703011, 22842919, 23237398
- ALB (albumin): PMID 20501395, 21788629, 20214630, 23743807, 21122056, 24059992
- ANG (angiogenin): PMID 20147604, 20348226, 20639217, 21239640, 20007350, 20029960
- BEST1 (bestrophin 1): PMID 24289736, 19027970, 20370377, 21786364, 23030689, 22670584
- CBL (Cbl proto-oncogene): PMID 21296052, 24586699, 23107893, 24067190, 21156825, 21352079
- CCN2 (cellular communication network factor 2): PMID 24059992, 23064242, 21609598, 23044205, 22490812, 23414741
- CCR2 (C-C motif chemokine receptor 2): PMID 21575596, 21575596, 23107893, 23790735, 24416305
- DECR1 (2,4-dienoyl-CoA reductase 1): PMID 20007350, 19028402, 21597004, 22474255, 22508831, 22693641
- DIANPH: PMID 20423855, 22172728, 23227790, 21040538, 20523035, 23866835
- EDN1 (endothelin 1): PMID 21239640, 21239640, 23414741, 23414741, 23414741
- IL6 (interleukin 6): PMID 24834011, 19028402, 22613545, 25020584, 23370736, 22303879
- INS (insulin): PMID 20233976, 22703472, 21691037, 22388234, 20649581, 20668156
- LEP (leptin): PMID 21296052, 24834011, 20649581, 23370736, 19793594
- MAPK3 (mitogen-activated protein kinase 3): PMID 24875645, 19028402, 22508831, 24067190, 24067190, 20870672
- MMP2 (matrix metallopeptidase 2): PMID 22268365, 22508831, 23158271, 24855831, 24855831, 22303879
- PNPLA3 (patatin like domain 3, 1-acylglycerol-3-phosphate O-acyltransferase): PMID 22568596, 21296052, 21691037, 21856022, 20649581, 23370736
- PPARG (peroxisome proliferator activated receptor gamma): PMID 22493900, 21703011, 24586699, 20649581, 22613637, 20029960
- SHBG (sex hormone binding globulin): PMID 22853848, 22425794, 22088245, 21346624, 23816755
- STAT3 (signal transducer and activator of transcription 3): PMID 22943692, 22943692, 19028402, 22508831, 22286690
- VCAM1 (vascular cell adhesion molecule 1): PMID 19028402, 21597004, 21236267, 21236267, 21900943

Compound: irbesartan
